Organism: Danio rerio
Source: FishEnrichr library Phenotype GeneRIF
Set type: genes linked to the term through PubMed papers that mention both

Genes (17):
tshz3b, vangl2, met, etv5b, gbx1, egr2b, gbx2, hdac1, rest, olig2, med12, ppp1r12a, spry4, tp53, klf8, fgf20a, gas7a

Set: rhombomere morphogenesis
